Organism: Homo sapiens
Source: Enrichr library PFOCR Pathways 2023
Set type: genes read from a pathway figure of a published paper
Resource: https://pfocr.wikipathways.org/

Genes (24):
CASP8 CD14 CD40 CD80 CD86 IRAK4 IRF3 IRF5 IRF7 MYD88 NOS2 PPARA TAB1 TAB2 TBK1 TIRAP TLR1 TLR2 TLR4 TLR6 TLR9 TOLLIP TRAF3 TRAF6

Gene list: PMC6283264 F7
Study: PMC6283264
